# PMC10474666__F4

Organism: Homo sapiens
Source: Harmonizome dataset PFOCR Pathway Figure Associations 2024
Set type: pathway
Association: protein-pathway associations extracted from figures in published literature
Measurement: association by literature curation

FBXW7 in breast cancer: mechanism of action and therapeutic potential (Pathway Figure Optical Character Recognition, )

Genes (7):
MTOR, FBXW7, WEE1, PDK1, RELA, HEY1, TNF

Study: PMC10474666
Link: https://pfocr.wikipathways.org/figures/PMC10474666__F4.html
